Relations of Homo sapiens MEGF11 in curated interaction databases, through Pathway Commons

MEGF11 interacts with ATN1 (IntAct/BioGRID/HPRD) [PMID 16713569]; EWSR1 (BioGRID) [PMID 24999758]; MTDH (BioGRID) [PMID 22199357]; NUFIP2 (IntAct/BioGRID) [PMID 32296183]; SHANK3 (IntAct/BioGRID) [PMID 21653829].